Organism: Homo sapiens
Source: DisGeNET, all sources
Class: Disease or Syndrome

Score below 0.1, mostly text-mined (8):
- DPP4 (dipeptidyl peptidase 4)
- GCG (glucagon)
- GCK (glucokinase)
- IGF1 (insulin like growth factor 1)
- KCNJ11 (potassium inwardly rectifying channel subfamily J member 11)
- SLC5A2 (solute carrier family 5 member 2)
- TAPBP (TAP binding protein)
- WDHD1 (WD repeat and HMG-box DNA binding protein 1)

Disease: Hypoglycaemic episode
UMLS: C0745153
